high-affinity L-glutamate transmembrane transporter activity
Sus scrofa, Gene Ontology annotations

Enables the transfer of glutamate from one side of a membrane to the other. In high-affinity transport the transporter is able to bind the solute even if it is only present at very low concentrations.

Identifier: GO:0005314
Parent terms: is a L-glutamate transmembrane transporter activity; is a glutamate:sodium symporter activity
Aspect: molecular function
Evidence codes: IEA electronic annotation

Genes annotated directly (2):
- SLC1A1 (solute carrier family 1 member 1): enables, IEA
- SLC1A3 (solute carrier family 1 member 3): enables, IEA
